Compound: MK-4256
Species: Homo sapiens
Database: Probes & Drugs

Targets (6):
- KCNH2 (potassium voltage-gated channel subfamily H member 2): biochemical pActivity 5.76
- SSTR1 (somatostatin receptor 1): cellular pActivity 5.63
- SSTR2 (somatostatin receptor 2): cellular pActivity 5.39
- SSTR3 (somatostatin receptor 3): antagonist; biochemical pActivity 9.18; cellular pActivity 9.1
- SSTR4 (somatostatin receptor 4): cellular pActivity 6.42
- SSTR5 (somatostatin receptor 5): cellular pActivity 6.27
